Transcription factor: DMAP1 (DNA methyltransferase 1 associated protein 1)
Organism: Homo sapiens
Source: TFLink, small- and large-scale evidence (part 1 of 3)

Targets (7755):
A1CF, A2M, AAAS, AACS, AADAT, AAK1, AAMP, AANAT, AAR2, AARS1, AARS2, ABAT, ABCA1, ABCA3, ABCA4, ABCB4, ABCB6, ABCB9, ABCC11, ABCC2, ABCC3, ABCC4, ABCC5, ABCC6, ABCD3,
ABCD4, ABCE1, ABCF1, ABCF2, ABCF3, ABCG2, ABCG5, ABCG8, ABHD10, ABHD11, ABHD12, ABHD13, ABHD14A, ABHD14A-ACY1, ABHD14B, ABHD16A, ABHD17A, ABHD18, ABHD6, ABHD8, ABI1, ABI2, ABITRAM, ABL1, ABL2,
ABLIM1, ABLIM3, ABR, ABRAXAS2, ABT1, ACAA1, ACAA2, ACACA, ACACB, ACAD10, ACAD9, ACADM, ACADSB, ACAP1, ACAP3, ACAT2, ACBD3, ACBD4, ACBD5, ACCS, ACE2, ACIN1, ACLY, ACOT1, ACOT2,
ACOT7, ACOX1, ACOX2, ACOX3, ACP1, ACP2, ACP6, ACSF3, ACSL3, ACSL4, ACSL5, ACSM1, ACSS2, ACSS3, ACTB, ACTG1, ACTL6A, ACTL6B, ACTL8, ACTMAP, ACTN1, ACTN3, ACTN4, ACTR10, ACTR1B,
ACTR2, ACTR3, ACTR3B, ACTR3C, ACTR5, ACTR6, ACTR8, ACVR1, ACY1, ACYP1, ACYP2, ADA, ADAM17, ADAM22, ADAM9, ADAMTS6, ADAMTSL2, ADAMTSL4, ADAP2, ADAR, ADAT1, ADAT2, ADAT3, ADCK5, ADCY6,
ADCY7, ADCY9, ADD3, ADGRA3, ADGRB3, ADGRE3, ADGRF3, ADGRG6, ADH4, ADH5, ADH6, ADHFE1, ADIPOR2, ADISSP, ADM, ADNP, ADNP2, ADO, ADORA2A, ADPGK, ADPRM, ADPRS, ADRA1D, ADRM1, ADSL,
ADSS1, AEBP2, AEN, AFDN, AFF1, AFG1L, AFG2A, AFG3L2, AFMID, AFTPH, AGA, AGAP1, AGAP3, AGBL2, AGFG1, AGFG2, AGGF1, AGK, AGL, AGMAT, AGO2, AGPAT1, AGPAT3, AGPAT5, AGPS,
AGT, AGTPBP1, AGXT, AHCTF1, AHCY, AHCYL1, AHCYL2, AHNAK, AHR, AHSA1, AHSA2P, AHSG, AIFM1, AIFM2, AIG1, AIMP2, AIP, AIRIM, AJUBA, AK2, AK6, AK7, AK9, AKAP1, AKAP10,
AKAP11, AKAP13, AKAP17A, AKAP3, AKAP7, AKAP8, AKAP9, AKIRIN1, AKR1A1, AKR1B10, AKR1C1, AKR1C3, AKT2, ALAD, ALAS1, ALCAM, ALDH16A1, ALDH18A1, ALDH1A2, ALDH1B1, ALDH3A2, ALDH3B1, ALDH5A1, ALDH6A1, ALDH7A1,
ALDOA, ALDOC, ALG1, ALG10, ALG10B, ALG11, ALG14, ALG3, ALG5, ALG8, ALG9, ALKBH2, ALKBH3, ALKBH4, ALKBH5, ALKBH6, ALKBH7, ALKBH8, ALOX15, ALYREF, AMACR, AMBP, AMD1, AMDHD1, AMDHD2,
AMER1, AMMECR1, AMMECR1L, AMN, AMN1, AMOTL2, AMPD2, AMZ2, ANAPC10, ANAPC11, ANAPC13, ANAPC16, ANAPC2, ANAPC4, ANAPC5, ANAPC7, ANG, ANGEL1, ANGPTL1, ANGPTL8, ANKAR, ANKDD1B, ANKEF1, ANKFY1, ANKHD1,
ANKHD1-EIF4EBP3, ANKIB1, ANKMY1, ANKMY2, ANKRA2, ANKRD10, ANKRD11, ANKRD12, ANKRD13A, ANKRD13C, ANKRD13C-DT, ANKRD13D, ANKRD16, ANKRD17, ANKRD18A, ANKRD20A4P, ANKRD24, ANKRD26, ANKRD36, ANKRD36B, ANKRD36C, ANKRD37, ANKRD40, ANKRD42, ANKRD44,
ANKRD46, ANKRD50, ANKRD52, ANKRD54, ANKRD65, ANKRD9, ANKS1A, ANKS3, ANKUB1, ANKZF1, ANLN, ANO10, ANO7, ANO8, ANP32A, ANP32B, ANP32E, ANXA2, ANXA2R, ANXA4, ANXA5, ANXA6, ANXA9, AOPEP, AOX1,
AP1G2, AP1M1, AP1S1, AP1S3, AP2A2, AP2M1, AP3B1, AP3B2, AP3D1, AP3S1, AP3S2, AP4B1, AP4E1, AP4M1, AP4S1, AP5M1, AP5S1, AP5Z1, APBA3, APBB2, APC, APC2, APEH, APEX1, APEX2,
APH1A, APLP2, APOA1, APOA2, APOA5, APOB, APOBEC3C, APOBEC3D, APOC1, APOC2, APOC3, APOC4, APOE, APOF, APOH, APOL3, APOL6, APOO, APOOL, APP, APPBP2, APPL2, APRT, APTX, AQR,
ARAF, ARAP1, ARB2A, AREL1, ARF1, ARF4, ARF5, ARF6, ARFGAP1, ARFGEF3, ARFIP1, ARFIP2, ARFRP1, ARGLU1, ARHGAP1, ARHGAP11A, ARHGAP11B, ARHGAP12, ARHGAP17, ARHGAP18, ARHGAP21, ARHGAP25, ARHGAP26, ARHGAP29, ARHGAP32,
ARHGAP42, ARHGAP5, ARHGDIA, ARHGEF1, ARHGEF10L, ARHGEF11, ARHGEF12, ARHGEF16, ARHGEF17, ARHGEF19, ARHGEF25, ARHGEF28, ARHGEF3, ARHGEF37, ARHGEF39, ARHGEF7, ARID1A, ARID1B, ARID2, ARID3B, ARID4A, ARID4B, ARID5B, ARIH1, ARIH2,
ARIH2OS, ARK2N, ARL1, ARL13B, ARL17A, ARL2BP, ARL5A, ARL5B, ARL6, ARL6IP1, ARL6IP4, ARL6IP6, ARLN, ARMC1, ARMC2, ARMC5, ARMC6, ARMC7, ARMC8, ARMC9, ARMCX3, ARMCX5, ARPC3, ARPC5L, ARPP19,
ARRB1, ARRB2, ARRDC2, ARRDC3, ARSA, ARSB, ARSD, ARV1, ASAH1, ASAH2B, ASAP1, ASAP2, ASB1, ASB13, ASB3, ASB6, ASB8, ASB9, ASCC1, ASCC2, ASCC3, ASDURF, ASF1B, ASGR1, ASGR2,
ASH1L, ASH2L, ASMTL, ASNS, ASNSD1, ASPDH, ASPH, ASPHD1, ASPSCR1, ASS1, ASTE1, ASTN2, ASXL1, ATAD1, ATAD2, ATAD2B, ATAD3A, ATAD3B, ATAD5, ATAT1, ATF1, ATF2, ATF3, ATF4, ATF5,
ATF6, ATF7, ATF7-NPFF, ATF7IP, ATF7IP2, ATG10, ATG12, ATG13, ATG14, ATG16L1, ATG16L2, ATG3, ATG4A, ATG4B, ATG5, ATG7, ATG9A, ATIC, ATL1, ATL2, ATM, ATMIN, ATN1, ATOSA, ATOSB,
ATP11B, ATP11C, ATP13A1, ATP13A3, ATP13A4, ATP1A1, ATP1B1, ATP1B3, ATP5F1A, ATP5F1B, ATP5F1C, ATP5F1E, ATP5IF1, ATP5MC1, ATP5MC2, ATP5MF, ATP5MF-PTCD1, ATP5MJ, ATP5MK, ATP5PB, ATP5PF, ATP5PO, ATP6AP1, ATP6V0A1, ATP6V0A2,
ATP6V0C, ATP6V0E2, ATP6V1A, ATP6V1B2, ATP6V1C1, ATP6V1D, ATP6V1E2, ATP6V1G1, ATP6V1G2, ATP6V1G2-DDX39B, ATP7A, ATP7B, ATP8B3, ATP9A, ATPSCKMT, ATR, ATRAID, ATRIP, ATRN, ATRX, ATXN10, ATXN1L, ATXN2, ATXN2L, ATXN3,
ATXN7, ATXN7L1, ATXN7L3, AUH, AUP1, AURKA, AURKB, AUTS2, AVIL, AVL9, AVPI1, AXDND1, AXIN2, AZI2, AZIN1, B3GALNT2, B3GALT6, B3GAT3, B3GLCT, B3GNT8, B4GALT1, B4GALT2, B4GALT3, B4GALT5, B4GALT6,
B4GAT1, B9D1, BABAM2, BACE1, BACH1, BAD, BAG3, BAG4, BAG5, BAG6, BAIAP2, BAIAP2L1, BANF1, BANP, BAP1, BAP18, BARHL1, BATF2, BAX, BAZ1B, BAZ2A, BAZ2B, BBC3, BBIP1, BBLN,
BBOF1, BBS1, BBS10, BBS2, BBS4, BBS9, BBX, BCAP31, BCAR1, BCAR3, BCAT1, BCAT2, BCDIN3D, BCKDHA, BCKDHB, BCKDK, BCL10, BCL2L1, BCL2L11, BCL2L12, BCL2L2, BCL6, BCL7B, BCL7C, BCL9L,
BCORL1, BCS1L, BDH1, BECN1, BEND3, BEND6, BET1, BET1L, BFAR, BFSP1, BHLHA15, BHLHE40, BICD1, BICD2, BICDL1, BICRAL, BID, BIN1, BIRC2, BIRC3, BIRC5, BIRC6, BIVM, BKGD, BLCAP,
BLM, BLMH, BLOC1S1, BLOC1S2, BLOC1S4, BLOC1S6, BLTP1, BLTP2, BLVRA, BMAL2, BMERB1, BMF, BMI1, BMP1, BMP2K, BMP4, BMPR1A, BMPR2, BMS1, BNIP1, BNIP2, BNIP3, BNIP3L, BOD1, BOD1L1,
BOLA1, BOLA3, BORA, BORCS7, BORCS7-ASMT, BORCS8, BPGM, BPHL, BPIFB2, BPNT1, BPNT2, BPTF, BRAF, BRAP, BRCA1, BRCC3, BRD10, BRD2, BRD3, BRD8, BRD9, BRF1, BRF2, BRI3, BRI3BP,
BRIX1, BRME1, BRMS1, BRMS1L, BRPF1, BRPF3, BRSK2, BRWD1, BRWD3, BSG, BTAF1, BTBD1, BTBD16, BTBD19, BTBD2, BTBD3, BTBD7, BTF3, BTF3L4, BTK, BTN2A2, BTN3A1, BTN3A3, BTRC, BUB1,
BUB1B, BUB3, BUD13, BUD23, BUD31, BYSL, BZW1, BZW2, C11orf24, C11orf68, C11orf71, C11orf91, C11orf98, C12orf43, C12orf57, C12orf60, C12orf76, C14orf119, C14orf93, C15orf40, C15orf61, C16orf46, C16orf86, C17orf100, C17orf58,
C17orf67, C17orf75, C18orf54, C19orf12, C19orf25, C19orf38, C19orf44, C19orf47, C19orf53, C19orf67, C1D, C1GALT1, C1GALT1C1, C1GALT1C1L, C1orf105, C1orf122, C1orf159, C1orf198, C1orf35, C1orf52, C1orf53, C1QBP, C1RL, C2, C20orf96,
C21orf58, C22orf46P, C2CD2, C2CD2L, C2CD3, C2CD4A, C2CD5, C2orf42, C2orf68, C2orf72, C2orf76, C2orf78, C2orf92, C3, C3orf38, C4BPA, C4orf33, C4orf36, C4orf46, C5orf15, C5orf22, C5orf24, C5orf34, C5orf63, C6orf120,
C6orf132, C6orf52, C6orf62, C6orf89, C7orf25, C8orf33, C8orf44, C8orf82, C9orf40, C9orf43, C9orf72, C9orf78, CA13, CA14, CA5A, CA9, CAAP1, CAB39, CAB39L, CABLES1, CABLES2, CACNB1, CACTIN, CACYBP, CAD,
CADM1, CAGE1, CALD1, CALM1, CALM2, CALM3, CALR, CALR3, CALU, CAMK2B, CAMK2D, CAMK2G, CAMK2N1, CAMKK1, CAMKMT, CAMLG, CAMSAP2, CAMSAP3, CAMTA1, CAMTA2, CAND1, CANT1, CANX, CAP2, CAPN1,
CAPN7, CAPNS1, CAPRIN1, CAPRIN2, CAPS2, CAPZA1, CAPZA2, CAPZB, CARD10, CARD19, CARD8, CARF, CARHSP1, CARS1, CARS2, CASC3, CASD1, CASK, CASKIN1, CASKIN2, CASP10, CASP2, CASP3, CASP4, CASP6,
CASP7, CASP8, CASP9, CAST, CASTOR3P, CASZ1, CAT, CATSPERD, CATSPERG, CAV2, CBFA2T2, CBFB, CBLB, CBLC, CBLL1, CBLN3, CBR4, CBX1, CBX2, CBX3, CBX5, CBX6, CBY1, CC2D1A, CC2D1B,
CC2D2B, CCAR1, CCAR2, CCDC106, CCDC107, CCDC112, CCDC117, CCDC121, CCDC124, CCDC125, CCDC127, CCDC134, CCDC137, CCDC138, CCDC14, CCDC144NL, CCDC146, CCDC15, CCDC150, CCDC157, CCDC159, CCDC163, CCDC167, CCDC174, CCDC183,
CCDC186, CCDC191, CCDC22, CCDC24, CCDC3, CCDC34, CCDC38, CCDC40, CCDC43, CCDC47, CCDC51, CCDC57, CCDC59, CCDC6, CCDC61, CCDC68, CCDC69, CCDC71, CCDC77, CCDC82, CCDC83, CCDC85C, CCDC86, CCDC88A, CCDC88B,
CCDC9, CCDC90B, CCDC91, CCDC92, CCDC97, CCDC9B, CCL20, CCM2, CCM2L, CCN1, CCN2, CCNA2, CCNB1, CCNB1IP1, CCNB2, CCNC, CCND1, CCND3, CCNDBP1, CCNE1, CCNE2, CCNF, CCNG2, CCNI, CCNK,
CCNL1, CCNL2, CCNT1, CCNT2, CCNY, CCNYL1, CCP110, CCPG1, CCR10, CCSAP, CCT2, CCT3, CCT4, CCT5, CCT6A, CCT6B, CCT8, CCZ1, CCZ1B, CD151, CD22, CD247, CD274, CD2BP2, CD320,
CD55, CD59, CD63, CD68, CD72, CD99L2, CDAN1, CDC14A, CDC14B, CDC16, CDC20, CDC25A, CDC25B, CDC25C, CDC27, CDC34, CDC37L1, CDC40, CDC42, CDC42BPA, CDC42BPB, CDC42EP1, CDC42EP4, CDC42SE1, CDC42SE2,
CDC45, CDC6, CDC7, CDC73, CDCA2, CDCA4, CDCA5, CDCA7, CDCA8, CDH23, CDH24, CDHR3, CDIP1, CDK1, CDK11A, CDK11B, CDK12, CDK13, CDK17, CDK18, CDK19, CDK2, CDK2AP1, CDK2AP2, CDK4,
CDK5R1, CDK5RAP1, CDK5RAP2, CDK6, CDK8, CDK9, CDKAL1, CDKL1, CDKL3, CDKL4, CDKN1A, CDKN2B, CDKN2C, CDKN2D, CDKN3, CDON, CDPF1, CDR2, CDT1, CDV3, CDYL, CEBPG, CEBPZ, CEBPZOS, CELSR1,
CELSR3, CEMP1, CENPA, CENPC, CENPE, CENPF, CENPK, CENPL, CENPM, CENPQ, CENPS, CENPS-CORT, CENPT, CENPU, CENPV, CENPX, CEP112, CEP120, CEP131, CEP135, CEP162, CEP170, CEP170B, CEP250, CEP295,
CEP350, CEP43, CEP44, CEP55, CEP57, CEP57L1, CEP63, CEP68, CEP70, CEP78, CEP83, CEP85, CEP95, CEPT1, CERK, CERS2, CERS4, CERS6, CES1, CES2, CETN2, CETN3, CFAP119, CFAP184, CFAP20,
CFAP206, CFAP298, CFAP298-TCP10L, CFAP36, CFAP410, CFAP418, CFAP43, CFAP52, CFAP57, CFAP61, CFAP68, CFAP96, CFDP1, CFL2, CFLAR, CGGBP1, CGNL1, CGREF1, CGRRF1, CHAF1A, CHAF1B, CHCHD1, CHCHD10, CHCHD2, CHCHD3,
CHCHD5, CHCHD6, CHCT1, CHD1, CHD2, CHD4, CHD6, CHD8, CHD9, CHDH, CHEK1, CHERP, CHFR, CHIC2, CHID1, CHIT1, CHKA, CHKB, CHLSN, CHM, CHMP1A, CHMP2B, CHMP3, CHMP4A, CHMP4C,
CHMP6, CHMP7, CHN2, CHORDC1, CHP1, CHPF, CHPF2, CHRAC1, CHRNA5, CHRNB4, CHST10, CHST12, CHST15, CHST3, CHST7, CHST9, CHSY1, CHSY3, CHTF18, CHTF8, CHTOP, CHUK, CIAO2A, CIAO2B, CIAO3,
CIAPIN1, CIB1, CIB2, CIC, CILK1, CIMAP3, CIMIP5, CINP, CIP2A, CIRBP, CIRSR, CISD1, CISD2, CISD3, CISH, CITED2, CITED4, CIZ1, CKAP2, CKAP2L, CKAP5, CKB, CKLF, CKLF-CMTM1, CKS1B,
CKS2, CLASP1, CLASP2, CLASRP, CLCF1, CLCN2, CLCN3, CLCN7, CLDN1, CLDN14, CLDN16, CLDN6, CLDN7, CLDND2, CLEC16A, CLHC1, CLIC1, CLIC4, CLINT1, CLIP1, CLK1, CLK2, CLK3, CLK4, CLN3,
CLN5, CLN6, CLN8, CLNS1A, CLOCK, CLP1, CLPB, CLPP, CLPTM1, CLPTM1L, CLPX, CLSTN1, CLTA, CLTC, CLTCL1, CLU, CLUH, CLUL1, CMBL, CMC4, CMPK1, CMSS1, CMTM3, CMTM4, CMTM8,
CMTR1, CMTR2, CNBD2, CNBP, CNDP2, CNEP1R1, CNGA4, CNIH1, CNIH2, CNIH3, CNIH4, CNN3, CNNM2, CNNM3, CNOT1, CNOT10, CNOT11, CNOT12, CNOT3, CNOT6L, CNOT7, CNOT8, CNPPD1, CNPY2, CNPY4,
CNST, CNTD1, CNTNAP1, CNTRL, COA1, COA3, COA4, COA5, COA6, COA8, COASY, COBL, COBLL1, COG1, COG2, COG3, COG4, COG5, COG8, COIL, COL16A1, COL1A1, COL27A1, COL4A5, COL4A6,
COL9A2, COLEC11, COLGALT1, COMMD1, COMMD10, COMMD2, COMMD3, COMMD3-BMI1, COMMD4, COMMD5, COMMD6, COMMD8, COMMD9, COMT, COMTD1, COP1, COPA, COPB1, COPB2, COPE, COPG1, COPRS, COPS3, COPS4, COPS5,
COPS6, COPS7A, COPS7B, COPS9, COPZ1, COQ10A, COQ2, COQ3, COQ4, COQ5, COQ6, COQ7, COQ8A, COQ8B, COQ9, CORO1A, CORO1C, CORO2A, CORO7, CORO7-PAM16, COTL1, COX15, COX16, COX17, COX18,
COX19, COX20, COX4I1, COX5A, COX6B1, COX7A2L, COX7C, COX8A, COXFA4, CP, CPAP, CPB2, CPD, CPE, CPEB4, CPLANE1, CPLX2, CPN2, CPNE1, CPNE3, CPNE8, CPOX, CPSF1, CPSF3, CPSF4,
CPSF4L, CPSF6, CPSF7, CPT2, CPTP, CPVL, CRACD, CRACR2B, CRADD, CRAMP1, CRB3, CRBN, CRCP, CREB1, CREB3, CREB3L4, CREBL2, CREBRF, CREBZF, CRELD1, CRELD2, CRIM1, CRIPT, CRLS1, CRNKL1,
CROT, CRTC1, CRY1, CRY2, CRYBG1, CRYBG3, CRYGC, CRYM, CRYZL1, CS, CSAD, CSKMT, CSNK1A1, CSNK1D, CSNK1E, CSNK1G2, CSNK1G3, CSNK2A1, CSNK2A2, CSNK2B, CSPG5, CSPP1, CSTB, CSTF1, CSTF3,
CSTPP1, CTBP1, CTBS, CTCF, CTDNEP1, CTDP1, CTDSP1, CTDSP2, CTDSPL2, CTHRC1, CTIF, CTNNA1, CTNNB1, CTNNBIP1, CTNNBL1, CTNND1, CTNS, CTPS1, CTR9, CTSA, CTSB, CTSC, CTSD, CTSH, CTSV,
CTTN, CTTNBP2NL, CTU1, CTU2, CTXN2, CUEDC1, CUEDC2, CUL1, CUL2, CUL3, CUL4A, CUL4B, CUL5, CUL7, CUL9, CUTC, CUX1, CWC15, CWC22, CWC25, CWC27, CWF19L1, CXADR, CXCL16, CXorf58,
CXXC1, CXXC5, CYB561A3, CYB561D1, CYB561D2, CYB5A, CYB5B, CYB5D1, CYB5R1, CYB5R4, CYB5R5, CYBA, CYBC1, CYC1, CYCS, CYGB, CYP20A1, CYP2E1, CYP2W1, CYP4F12, CYP4V2, CYP51A1, CYP7A1, CYP8B1, CYREN,
CYRIB, CYTH1, CYTH2, CYTH3, CZIB, D2HGDH, DAAM1, DAB2IP, DAD1, DAG1, DAGLB, DALRD3, DAXX, DAZAP2, DBF4B, DBI, DBN1, DBNL, DBP, DBR1, DBT, DCAF11, DCAF12, DCAF13, DCAF16,
DCAF4, DCAF6, DCAKD, DCBLD1, DCBLD2, DCK, DCLRE1B, DCLRE1C, DCP1A, DCP1B, DCP2, DCPH1, DCTD, DCTN4, DCTN6, DCUN1D1, DCUN1D2, DCUN1D3, DCUN1D4, DCUN1D5, DCXR, DDA1, DDB1, DDC, DDHD2,
DDIT3, DDIT4, DDN, DDOST, DDX1, DDX11, DDX17, DDX18, DDX19A, DDX19B, DDX23, DDX24, DDX25, DDX27, DDX39A, DDX39B, DDX41, DDX42, DDX46, DDX47, DDX49, DDX5, DDX51, DDX54, DDX55,
DDX56, DDX59, DDX6, DEAF1, DECR1, DECR2, DEDD2, DEF8, DELE1, DEMA1, DENND10, DENND11, DENND1A, DENND2B, DENND3, DENND4A, DENND4B, DENND4C, DENND5A, DENR, DEPDC1, DEPDC1B, DEPDC5, DEPDC7, DERA,
DERL1, DERL2, DERPC, DESI1, DET1, DFFA, DGAT1, DGAT2, DGCR2, DGCR6L, DGCR8, DGKD, DGKE, DGKG, DGKQ, DGLUCY, DHCR7, DHDDS, DHFR2, DHODH, DHPS, DHRS1, DHRS12, DHRS13, DHRS3,
DHRS4, DHRS4L2, DHRSX, DHTKD1, DHX15, DHX16, DHX29, DHX30, DHX32, DHX33, DHX35, DHX37, DHX38, DHX40, DHX57, DHX8, DHX9, DIABLO, DIAPH1, DIAPH2, DIAPH3, DIDO1, DIMT1, DIP2A, DIP2B,
DIP2C, DIS3, DIS3L, DIS3L2, DISC1, DIXDC1, DKKL1, DLAT, DLC1, DLD, DLEU1, DLG1, DLG2, DLGAP4, DLGAP5, DLK1, DLL1, DLST, DLX1, DLX6, DMAC2, DMAC2L, DMAP1, DMGDH, DMTF1,
DMTN, DMXL1, DMXL2, DNA2, DNAAF1, DNAAF10, DNAAF11, DNAAF19, DNAAF3, DNAAF4, DNAAF5, DNAAF8, DNAAF9, DNAH10, DNAH14, DNAH2, DNAI1, DNAI4, DNAJA1, DNAJA2, DNAJB1, DNAJB12, DNAJB2, DNAJB4, DNAJB6,
DNAJB9, DNAJC1, DNAJC10, DNAJC11, DNAJC14, DNAJC16, DNAJC18, DNAJC19, DNAJC2, DNAJC21, DNAJC24, DNAJC27, DNAJC28, DNAJC3, DNAJC30, DNAJC5, DNAJC7, DNAJC8, DNAL1, DNASE1, DNER, DNLZ, DNM1, DNM1L, DNMT1,
DNMT3A, DNMT3B, DNPEP, DNPH1, DNTTIP1, DNTTIP2, DOCK1, DOCK6, DOCK7, DOCK9, DOHH, DOK4, DOK6, DOLK, DOLPP1, DONSON, DOP1A, DOP1B, DORIP1, DOT1L, DPAGT1, DPCD, DPH1, DPH2, DPH3,
DPH5, DPH6, DPH7, DPM2, DPP3, DPP8, DPP9, DPY19L1, DPY19L4, DPY30, DPYSL2, DQX1, DR1, DRAM1, DRAM2, DRAP1, DRC4, DRC8, DRC9, DRG1, DRG2, DROSHA, DSC2, DSE, DSG2,
DSN1, DSP, DST, DSTN, DSTYK, DTD1, DTD2, DTL, DTNB, DTWD1, DTX2, DTX3L, DTX4, DTYMK, DUS1L, DUS2, DUS3L, DUS4L, DUSP1, DUSP10, DUSP11, DUSP12, DUSP14, DUSP28, DUSP3,
DUSP7, DUT, DVL1, DVL2, DVL3, DXO, DYM, DYNC1I2, DYNC1LI1, DYNC1LI2, DYNC2I1, DYNC2I2, DYNC2LI1, DYNLL1, DYNLRB1, DYNLT1, DYNLT2, DYNLT2B, DYNLT4, DYRK1A, DYRK2, DYRK3, DYRK4, DZANK1, DZIP1,
DZIP3, E2F1, E2F3, E2F5, E2F6, E4F1, EAF1, EAF2, EARS2, EBAG9, EBNA1BP2, EBPL, ECD, ECE1, ECE2, ECHDC1, ECHDC2, ECHS1, ECI1, ECPAS, ECSIT, ECT2, EDA, EDC3, EDC4,
EDEM1, EDEM2, EDF1, EEA1, EED, EEF1A1, EEF1AKMT2, EEF1AKMT3, EEF1AKMT4, EEF1AKMT4-ECE2, EEF1B2, EEF1D, EEF1E1, EEF1E1-BLOC1S5, EEF1G, EEF2, EEF2KMT, EEFSEC, EEIG1, EEIG2, EEPD1, EFCAB10, EFCAB11, EFCAB13, EFCAB14,
EFCAB7, EFHC1, EFHD1, EFL1, EFNA1, EFNA2, EFR3A, EFTUD2, EGLN2, EHD1, EHD4, EHHADH, EHMT1, EHMT2, EI24, EID2B, EIF1, EIF1AD, EIF1AX, EIF1B, EIF2AK1, EIF2AK3, EIF2AK4, EIF2B1, EIF2B3,
EIF2B4, EIF2B5, EIF2D, EIF2S1, EIF2S3, EIF3B, EIF3D, EIF3E, EIF3F, EIF3G, EIF3H, EIF3I, EIF3J, EIF3L, EIF3M, EIF4A1, EIF4A2, EIF4A3, EIF4E, EIF4E2, EIF4EBP1, EIF4EBP2, EIF4EBP3, EIF4ENIF1, EIF4G1,
EIF4G2, EIF4G3, EIF4H, EIF5, EIF5A, EIF5B, EIF6, EIPR1, ELAC1, ELAVL1, ELF1, ELF2, ELF3, ELK4, ELL, ELL3, ELMO2, ELMOD2, ELOA, ELOB, ELOC, ELOF1, ELOVL1, ELOVL2, ELOVL3,
ELOVL6, ELOVL7, ELP1, ELP2, ELP3, ELP5, ELP6, EMC1, EMC2, EMC3, EMC6, EMC7, EMC8, EMC9, EMD, EME1, EME2, EMG1, EMILIN1, EML2, EML3, EML5, EMX1, ENAH, ENC1,
ENDOG, ENDOV, ENKD1, ENKUR, ENO1, ENO2, ENO3, ENOPH1, ENOSF1, ENOX2, ENPP3, ENSA, ENTPD5, ENTPD6, ENTPD7, ENTPD8, ENTR1, ENTREP3, ENY2, EOGT, EOLA1, EOLA2, EP300, EP400P1, EPB41,
EPB41L1, EPB41L2, EPB41L4B, EPB41L5, EPC2, EPCAM, EPHA1, EPHA3, EPHB4, EPHX1, EPHX2, EPM2A, EPM2AIP1, EPN1, EPO, EPOR, EPRS1, EPS15, EPS8, EPS8L2, EPS8L3, ERAL1, ERAP1, ERAP2, ERBB2,
ERBB3, ERC1, ERCC1, ERCC3, ERCC4, ERCC5, ERCC6L2, ERF, ERG28, ERH, ERI2, ERI3, ERICH1, ERLEC1, ERLIN1, ERLIN2, ERLN, ERMARD, ERN1, ERO1A, ERP29, ERRFI1, ERV3-1, ERVK3-1, ESCO1,
ESCO2, ESD, ESF1, ESPL1, ESPN, ESPNL, ESR2, ESRP2, ESRRA, ESYT1, ESYT2, ESYT3, ETFA, ETFB, ETFDH, ETNK2, ETS2, ETV2, ETV3, ETV4, ETV5, ETV6, EVA1A, EVA1B, EVI5,
EVL, EVPL, EXD1, EXD2, EXD3, EXO1, EXO5, EXOC1, EXOC2, EXOC3L1, EXOC3L4, EXOC5, EXOC6, EXOC7, EXOG, EXOSC1, EXOSC10, EXOSC2, EXOSC3, EXOSC4, EXOSC5, EXOSC6, EXOSC7, EXOSC8, EXPH5,
EXT2, EXTL2, EZH2, EZR, F10, F11, F12, F2, F2R, F7, F8, FAABTP, FAAH, FAAP100, FAAP20, FABP5, FADS1, FADS2, FAF1, FAF2, FAH, FAHD1, FAHD2A, FAIM, FAM107B,
FAM110A, FAM110B, FAM110C, FAM111A, FAM111B, FAM114A1, FAM114A2, FAM117A, FAM117B, FAM120A, FAM120AOS, FAM120B, FAM133B, FAM13A, FAM13B, FAM149B1, FAM151B, FAM161A, FAM161B, FAM162A, FAM168A, FAM168B, FAM169A, FAM174C, FAM184A,
FAM185A, FAM186A, FAM187A, FAM193A, FAM193B, FAM20B, FAM20C, FAM216A, FAM217B, FAM219A, FAM222A, FAM222B, FAM227A, FAM227B, FAM228B, FAM229B, FAM234A, FAM24B, FAM3C, FAM43A, FAM47E, FAM53B, FAM53C, FAM76A, FAM76B,
FAM86B1, FAM86B2, FAM86C1P, FAM8A1, FAN1, FANCA, FANCB, FANCC, FANCD2, FANCE, FANCG, FANCI, FANCL, FANK1, FARS2, FARSA, FASN, FASTK, FASTKD1, FASTKD3, FASTKD4, FASTKD5, FAT1, FBF1, FBH1,
FBL, FBLN1, FBRS, FBXL12, FBXL15, FBXL18, FBXL19, FBXL20, FBXL4, FBXL5, FBXL6, FBXL9P, FBXO15, FBXO16, FBXO22, FBXO25, FBXO28, FBXO30, FBXO32, FBXO33, FBXO34, FBXO38, FBXO4, FBXO41, FBXO44,
FBXO45, FBXO46, FBXO5, FBXO6, FBXO8, FBXW11, FBXW2, FBXW4, FBXW8, FBXW9, FCF1, FCHO1, FCHO2, FCHSD2, FCSK, FDFT1, FDX2, FDXACB1, FDXR, FEM1B, FEM1C, FEN1, FER, FERMT1, FERMT2,
FGA, FGD4, FGFR4, FGGY, FHIP1B, FHL3, FHOD1, FIBP, FICD, FIG4, FIGN, FIGNL1, FITM2, FKBP10, FKBP14, FKBP1A, FKBP2, FKBP4, FKBP5, FKBP7, FKSG59, FKTN, FLAD1, FLCN, FLII,
FLNA, FLT3LG, FLVCR1, FLYWCH2, FMC1, FMNL2, FMR1, FN1, FN3K, FN3KRP, FNBP1, FNBP1L, FNBP4, FNDC3A, FNDC3B, FNIP2, FNTB, FOSB, FOSL2, FOXA1, FOXA2, FOXA3, FOXC1, FOXJ2, FOXJ3,
FOXM1, FOXN2, FOXN3, FOXO1, FOXO3, FOXO4, FOXP1, FOXP4, FOXQ1, FOXRED1, FOXRED2, FPGS, FRA10AC1, FRAS1, FRAT1, FRAT2, FRMD3, FRRS1, FRS2, FRY, FSAF1, FSD1, FSIP1, FST, FSTL3,
FTCDNL1, FTH1, FTL, FTSJ3, FUBP1, FUBP3, FUNDC1, FUNDC2, FUOM, FUT4, FUT5, FUT8, FXN, FXR1, FXR2, FYN, FZD1, FZD2, FZD4, FZD5, FZD9, FZR1, G2E3, G3BP1, G3BP2,
G6PC1, G6PC3, GAB2, GABARAP, GABARAPL2, GABPA, GABPB1, GAK, GAL3ST1, GALK2, GALNT1, GALNT10, GALNT11, GALNT2, GALNT4, GALT, GANAB, GANC, GAPDH, GAR1, GAREM1, GARIN2, GARNL3, GARS1, GART,
GAS2, GAS2L1, GAS2L3, GASK1B, GATA2, GATA4, GATAD1, GATAD2A, GATAD2B, GATB, GATC, GATD3, GATD3B, GBA1, GBA2, GBX2, GCA, GCAT, GCC2, GCDH, GCFC2, GCH1, GCKR, GCLC, GCN1,
GCNT3, GDA, GDE1, GDF15, GDF5, GDF9, GDI2, GDPD1, GDPGP1, GEM, GEMIN4, GEMIN5, GEMIN6, GEMIN7, GEMIN8, GET1, GET3, GET4, GFER, GFI1, GFI1B, GFM1, GFM2, GFOD1, GFOD2,
GFPT1, GGA1, GGA2, GGA3, GGACT, GGCT, GGCX, GGNBP2, GGPS1, GGT1, GGT7, GHRL, GID8, GINM1, GINS1, GINS2, GINS3, GIPC2, GIT2, GK, GK5, GLA, GLB1, GLB1L, GLCCI1,
GLCE, GLG1, GLI1, GLI4, GLO1, GLOD4, GLOD5, GLRA1, GLRX, GLRX2, GLRX3, GLS2, GLT8D1, GLT8D2, GLTPD2, GLUD1, GLUL, GLYCTK, GLYR1, GM2A, GMDS, GMEB2, GMFB, GMIP, GMNN,
GMPR2, GMPS, GNA12, GNA13, GNAI2, GNAI3, GNAL, GNAS, GNAT2, GNAZ, GNB1L, GNB2, GNB5, GNE, GNG4, GNL1, GNL2, GNL3, GNL3L, GNPAT, GNPDA1, GNPNAT1, GNPTG, GOLGA1, GOLGA3,
GOLGA4, GOLGA5, GOLGA8A, GOLIM4, GOLM2, GOLPH3, GOLPH3L, GOLT1A, GOLT1B, GON4L, GON7, GOPC, GORAB, GORASP2, GOSR1, GOSR2, GOT1, GOT2, GPAA1, GPALPP1, GPANK1, GPATCH11, GPATCH2, GPATCH2L, GPATCH4,
GPBP1, GPBP1L1, GPC6, GPCPD1, GPD1, GPD1L, GPER1, GPHRA, GPHRB, GPI, GPLD1, GPN1, GPN2, GPN3, GPR107, GPR108, GPR137, GPR146, GPR155, GPR158, GPR160, GPR17, GPR176, GPR19, GPR3
